Neonatal ichthyosis-sclerosing cholangitis syndrome ORPHA:59303
Homo sapiens, Enrichr library Orphanet Augmented 2021

Set type: genes associated with a disease
Resource: http://www.orphadata.org/

Genes (101):
S100A16 RND3 TSPAN6 PTPRF TM4SF1 BTC LAMB3 CCND1 ITGA2 SLC44A3 PTPRK S100A14 FOXQ1 AJUBA ADGRG6 KLF5 RNF128 LURAP1L PERP ARHGEF28 TJP1 GJB2 SOWAHB TSPAN1 TPBG
WWC1 BCAR1 DSP CTNND1 ERRFI1 AMOTL2 SEMA3F TRIM29 MET SDC4 PLS3 KIAA1217 SOWAHC SPATS2L KRT8 PARVA LAD1 KRT19 ARHGEF16 GNG12 ADGRF4 SDC1 YAP1 KRT17 PPIC
BAIAP2L1 MYO5B MAL2 SH3RF2 TOM1L1 RIPK4 EPB41L4B DSG2 KRT18 SNX7 LRIG3 OSMR LRP11 UGT1A6 CARD10 CCN1 TEAD1 GRB7 NHSL3 GJB3 RHOD SCEL EPHA2 SH3D19 RAI14
LAMC2 KRT7 NR2F2 MYO1B KRT80 EVA1A S100A2 GPR39 TEAD3 CLDN1 SH3BP4 SH2D4A SHB IL22RA1 LAMA3 SOX9 SEPTIN10 ITGB6 WWTR1 PTPN21 NTN4 EGFR EPS8L2 CCN2 FERMT1
RHBDF1
